Organism: Homo sapiens
Source: Enrichr library Rare Diseases AutoRIF ARCHS4 Predictions
Set type: genes associated with a disease
Resource: https://amp.pharm.mssm.edu/geneshot/

Genes (200):
CHPF2, MGAT4B, OSMR, P4HB, GPR107, SETD7, ATRN, H6PD, GNS, BMP1, TFE3, SKI, TGFBR2, PTK7, LAMP1, ERF, FSTL1, SORBS3, CYB5R3, C1S, PXDC1, CNOT12, LRP10, CD151, KANK2,
NUCB1, NFE2L1, ZC3H7B, PLXND1, DVL3, SUPT6H, HDLBP, COL16A1, NAGLU, CHPF, LAMB2, KIF13A, SCARF2, POFUT2, ANKRD52, RP11-958N24.1, MINK1, AKT1, CTNND1, MPRIP, GSN, ZSWIM8, SPTBN1, MXRA8, RRBP1,
SMTN, EPHX1, C4A, PDGFRB, OAF, SELENON, MYOF, KIFC3, ACADVL, MAP3K6, COL5A1, GBF1, FNDC3B, NPLOC4, KIF1C, TBC1D2B, SCAF1, COL6A2, PCOLCE, BCAR1, FKBP10, SH3BP4, RHOB, ITGB5, NOMO2,
BOK, TGOLN2, NACC2, TNS2, LMNA, TSPAN9, TAOK2, INF2, CDC42EP1, NID1, GASK1B, SERPINF1, PHLDB1, ZBTB47, CD81, MYO1C, NOMO1, SNX9, NBL1, TNS3, PARVA, EPAS1, MRC2, GRINA, LTBP2,
SDF4, ATN1, CTIF, LRP1, KIRREL1, SEC61A1, ACTN4, SLC4A2, EFEMP2, ARHGEF17, TLN1, RAB11FIP5, PPARD, HEG1, SYDE1, IL13RA1, TBC1D9B, ERGIC1, EPB41L2, SLC38A10, SLC39A7, ZCCHC24, FKBP9, CUEDC1, ECE1,
TEAD1, JCAD, TMEM63B, ADGRA2, EVC, ZDHHC5, LASP1, ABL1, DDR2, CYTH3, LAMB1, IGFBP4, CLPTM1, ALDH4A1, DAB2IP, SH3PXD2A, CRIM1, CAPNS1, TNS1, EHD2, SNX33, GAA, GLUD1, COL6A1, NIBAN2,
CAVIN1, PC, TMEM127, TPCN1, CRTAP, RRAS, CDC42BPB, EMILIN1, ANO6, C1R, NOP9, GPC1, FN1, ARHGAP35, DAG1, UPF1, APLP2, LTBP3, ENG, NDST1, SASH1, TIMP2, SQSTM1, GAS6, TMBIM1,
AKT1S1, CYFIP1, PLXNB2, MMP14, INPPL1, LAMC1, NFIC, MAP4, CTNNA1, LRP5, PTPRM, ADAM9, MYH9, VASN, SLC12A4, ACTN1, ARHGEF11, LAMA4, NCOR2, TRAM2, PLEKHM2, PLOD1, CD248, LZTS2, HTRA1

Gene set: Glaucoma hereditary
